# N-acetylglucosamine catabolic process

Organism: Homo sapiens
Source: Gene Ontology annotations
Aspect: biological process
Evidence codes: IBA biological aspect of ancestor; IMP mutant phenotype

The chemical reactions and pathways resulting in the breakdown of N-acetylglucosamine. The D isomer is a common structural unit of glycoproteins in plants, bacteria and animals; it is often the terminal sugar of an oligosaccharide group of a glycoprotein.

Genes annotated directly (4):
- GNPDA1 (glucosamine-6-phosphate deaminase 1): involved in, IBA
- GNPDA2 (glucosamine-6-phosphate deaminase 2): involved in, IBA
- AMDHD2 (amidohydrolase domain containing 2): involved in, IBA
- NAGK (N-acetylglucosamine kinase): involved in, IMP PMID:34844667

Identifier: GO:0006046
Synonyms: N-acetylglucosamine breakdown; N-acetylglucosamine catabolism; N-acetylglucosamine degradation
Parent terms: is a N-acetylglucosamine metabolic process; is a glucosamine-containing compound catabolic process
